regulation of phosphorylation
Bos taurus, Gene Ontology annotations

Any process that modulates the frequency, rate or extent of addition of phosphate groups into a molecule.

Identifier: GO:0042325
Parent terms: is a regulation of metabolic process
Regulates: regulates phosphorylation
Child terms with annotated genes: regulation of protein phosphorylation (55); negative regulation of phosphorylation (18); positive regulation of phosphorylation (46); regulation of kinase activity (36)
Aspect: biological process
Evidence codes: IDA direct assay; ISS sequence or structural similarity

Genes annotated directly (3):
- CSNK2B (casein kinase 2 beta): involved in, IDA (has input UniProtKB:Q4VW77) PMID:19692545
- MCM7 (minichromosome maintenance complex component 7): involved in, ISS
- SRPX2 (sushi repeat containing protein X-linked 2): involved in, ISS

Further genes annotated to more specific terms (70):
- ADCYAP1 (adenylate cyclase activating polypeptide 1)
- ADIPOQ (adiponectin, C1Q and collagen domain containing)
- AIDA (axin interactor, dorsalization associated)
- ARL2BP (ADP ribosylation factor like GTPase 2 binding protein)
- ARRB1 (arrestin beta 1)
- C3 (complement C3)
- CDK12 (cyclin dependent kinase 12)
- CHP1 (calcineurin like EF-hand protein 1)
- CIB1 (calcium and integrin binding 1)
- CIMAP3 (ciliary microtubule associated protein 3)
- CLIP3 (CAP-Gly domain containing linker protein 3)
- CREBL2 (cAMP responsive element binding protein like 2)
- DDRGK1 (DDRGK domain containing 1)
- DHX34 (DExH-box helicase 34)
- DMTN (dematin actin binding protein)
- DNAJA1 (DnaJ heat shock protein family (Hsp40) member A1)
- DNAJC3 (DnaJ heat shock protein family (Hsp40) member C3)
- DSCAM (DS cell adhesion molecule)
- DSTYK (dual serine/threonine and tyrosine protein kinase)
- EGFR (epidermal growth factor receptor)
- EMP2 (epithelial membrane protein 2)
- EREG (epiregulin)
- ETAA1 (ETAA1 activator of ATR kinase)
- FABP4 (fatty acid binding protein 4, adipocyte)
- FGF1 (fibroblast growth factor 1)
- FGF2 (fibroblast growth factor 2)
- FKBP1A (FKBP prolyl isomerase 1A)
- FZD7 (frizzled class receptor 7)
- GLMN (glomulin, FKBP associated protein)
- GSKIP (GSK3B interacting protein)
- HES1 (hes family bHLH transcription factor 1)
- HMGA2 (high mobility group AT-hook 2)
- HSPB1 (heat shock protein family B (small) member 1)
- IL15 (interleukin 15)
- IL34 (interleukin 34)
- INSM1 (INSM transcriptional repressor 1)
- ITGB1BP1 (integrin subunit beta 1 binding protein 1)
- LEP (leptin)
- LMO4 (LIM domain only 4)
- MAD2L2 (mitotic arrest deficient 2 like 2)
- MAP3K7 (mitogen-activated protein kinase kinase kinase 7)
- MRNIP (MRN complex interacting protein)
- MST1 (macrophage stimulating 1)
- MT3 (metallothionein 3)
- MYDGF (myeloid derived growth factor)
- NHERF1 (NHERF family PDZ scaffold protein 1)
- PPIA (peptidylprolyl isomerase A)
- PRR5L (proline rich 5 like)
- PTGS2 (prostaglandin-endoperoxide synthase 2)
- RAC1 (Rac family small GTPase 1)
- RACK1 (receptor for activated C kinase 1)
- RAP1A (RAP1A, member of RAS oncogene family)
- RAP2C (RAP2C, member of RAS oncogene family)
- RAPGEF2 (Rap guanine nucleotide exchange factor 2)
- RARRES2 (retinoic acid receptor responder 2)
- RHOA (ras homolog family member A)
- RIPK1 (receptor interacting serine/threonine kinase 1)
- SDCBP (syndecan binding protein)
- SESN2 (sestrin 2)
- SMG8 (SMG8 nonsense mediated mRNA decay factor)
- SOCS4 (suppressor of cytokine signaling 4)
- SOCS5 (suppressor of cytokine signaling 5)
- STK38 (serine/threonine kinase 38)
- STRADA (STE20 related adaptor alpha)
- THBS1 (thrombospondin 1)
- TIGAR (TP53 induced glycolysis regulatory phosphatase)
- TRIB2 (tribbles pseudokinase 2)
- VEGFA (vascular endothelial growth factor A)
- WEE2 (WEE2 oocyte meiosis inhibiting kinase)
- ZGPAT (zinc finger CCCH-type and G-patch domain containing)
